Familial hyperthyroidism due to mutations in TSH receptor
Homo sapiens, Orphanet rare diseases and associated genes

A rare hyperthyroidism characterized by mild to severe hyperthyroidism, presence of goiter, absence of features of autoimmunity, frequent relapses while on treatment and a positive family history.

Identifier: ORPHA:424
Parent terms: is a Rare hyperthyroidism; is a Rare genetic cause of hypertension; is a Rare disorder potentially indicated for kidney transplant

Associated genes (1):
- TSHR (thyroid stimulating hormone receptor): disease-causing germline mutation(s), PMID:24947036 PMID:23295291
